DNA topoisomerase binding
Saccharomyces cerevisiae S288C, Gene Ontology annotations

Binding to a DNA topoisomerase.

Identifier: GO:0044547
Parent terms: is a enzyme binding
Aspect: molecular function
Evidence codes: IMP mutant phenotype

Genes annotated directly (1):
- SGS1 (ATP-dependent DNA helicase SGS1): enables, IMP (has input TOP3) PMID:24038467
